Blood_CT2_naive B cell
Homo sapiens, Harmonizome dataset HuBMAP ASCT+B Annotations

Link: http://purl.obolibrary.org/obo/CL_0000788
Set type: cell type
Association: gene-cell type associations from curated genetic association studies
Measurement: association by various assays and literature curation

Genes (9):
- CD40 (CD40 molecule)
- CD27 (CD27 molecule)
- KRT20 (keratin 20)
- MS4A1 (membrane spanning 4-domains A1)
- PAX5 (paired box 5)
- CR2 (complement C3d receptor 2)
- FCER2 (Fc epsilon receptor II)
- CD19 (CD19 molecule)
- MME (membrane metalloendopeptidase)
